Organism: Homo sapiens
Source: Harmonizome dataset DisGeNET Gene-Phenotype Associations
Set type: phenotype
Association: gene-phenotype associations curated from genetic association studies
Measurement: genetic association by data aggregation from genome-wide association and other genetic association studies

Genes (9):
- ADIPOQ (adiponectin, C1Q and collagen domain containing)
- SLC22A5 (solute carrier family 22 member 5)
- PRKAB1 (protein kinase AMP-activated non-catalytic subunit beta 1)
- PRKAA1 (protein kinase AMP-activated catalytic subunit alpha 1)
- HSD11B2 (hydroxysteroid 11-beta dehydrogenase 2)
- PRKAA2 (protein kinase AMP-activated catalytic subunit alpha 2)
- SLC5A2 (solute carrier family 5 member 2)
- ETFDH (electron transfer flavoprotein dehydrogenase)
- CDH13 (cadherin 13)

Gene set: Metabolic Symptoms
Link: https://www.disgenet.org/browser/0/1/0/C0476237
